GO term: transcription factor TFIIA complex
Species: Dictyostelium discoideum
Database: Gene Ontology annotations
Description: A component of the transcription machinery of RNA Polymerase II. In humans, TFIIA is a heterotrimer composed of an alpha (P35), beta (P19) and gamma subunits (P12).
Identifier: GO:0005672
Parent terms: is a RNA polymerase II transcription regulator complex; part of RNA polymerase II, holoenzyme
Aspect: cellular component
Evidence codes: IBA biological aspect of ancestor; IEA electronic annotation; ISS sequence or structural similarity

Genes annotated directly (3):
- DDB_G0277685 (hypothetical protein): part of, IEA
- gtf2a1 (transcription factor IIA, large chain): part of, IEA; ISS; IBA
- gtf2a2 (transcription factor IIA, small chain): part of, IEA; ISS; IBA
